Organism: Homo sapiens
Source: Harmonizome dataset JASPAR Predicted Human Transcription Factor Targets 2025
Set type: transcription factor
Association: target gene-transcription factor associations predicted using known transcription factor binding site motifs
Measurement: association by computational motif search

Genes (2500):
MARVELD3, TTLL8, EPS8L2, H4C15, ECHS1, TBC1D3G, DUT-AS1, TBC1D10A, MC1R, NLRP4, NANOS3, STK4, GALP, LINC02762, KRTAP2-3, SERPINE1, FAM25G, CORO7-PAM16, SPDYE8, TRAPPC8, H3C7, ENTHD1, MOGAT2, FAM120C, NAPSA,
GPR146, TBC1D3I, SGK3, PTRH1, KCNC1, VAMP7, XAGE1A, CTCFL, FAM236C, TBC1D3, TBC1D3B, VPS35, ORC6, NECAB2, MESD, TESMIN, FZR1, SYCE2, CD37, ASAH2B, F12, SLC17A4, KLK14, SMIM29, ARPIN-AP3S2,
LINC02268, TRPM2, CIMAP1A, C1QTNF4, SLC4A9, SCO2, RPS6KL1, KRTAP11-1, IFNL3, APOA2, ADORA2B, DNAJC5, APOA1, VANGL1, SLC39A13-AS1, KRTAP4-11, TRIB3, ANKHD1-EIF4EBP3, ANKHD1, CD300A, CCDC178, GDF15, SCNN1D, NCKIPSD, CTSB,
ASF1B, SPANXA2, FKBPL, GLT6D1, SCAF1, IL9R, CFAP46, MAP7D1, RRAS, KRTAP2-2, EI24, IDNK, GUCA1B, PHGDH, AKR1A1, TSPO2, VPS72, RPS27A, PXDNL, SYN1, RASSF7, FAM221B, MYG1, ZNF574, SLC9A5,
F7, ATP8A2, PPP2R3B, PLCXD1, HTRA1, IL17RE, KLK13, ITM2C, GOLGA2, GALNT15, IQGAP1, PRCD, GLE1, GPRC5C, IFNK, SPDYE18, SLC25A47, GUCA1ANB-GUCA1A, FGF4, FBF1, POLR1B, TBC1D26, FYCO1, PTPN20, RNF223,
TLDC2, SPOP, TRAPPC5, LY75-CD302, TPGS1, MID1IP1, HIF3A, CDC14C, SLC48A1, GOT1L1, POLL, CCER2, ATP6V0B, D2HGDH, CCDC120, NPIPA8, ELOA2, PUS1, CFAP43, CRIP2, TBC1D3L, CLEC6A, KRTAP10-5, PKDREJ, PABPN1L,
DTD1, USHBP1, ZDHHC13, ACD, SLC22A8, GPR32, IGFLR1, MOGAT1, P4HA3, ATP10D, FES, LMTK2, PTPRA, DCDC2B, DDX19A, LRRC37A3, MLST8, IFRD1, PABPC3, LYZ, SMIM10L2B, IFNL2, FRMPD1, PRPF3, CTHRC1,
SPANXB1, MMP24OS, NOX5, SMIM31, GSDMC, CPSF2, SELENOV, PGAM4, MUC20, MRFAP1, TBCB, ORAI2, TSPAN3, MRPL4, RNASE8, BTBD19, LGI2, SEC14L4, UBQLN3, RNF123, LCN12, SEMA3E, OSBP2, GLTPD2, EPHA1,
ZNF623, GZMM, ZNF761, DDTL, AKTIP, NFKB2, ZBTB48, SHOC1, RELA, FEZ2, BMS1, ABCC10, P3H2, LARGE2, CREB3L3, LYPD2, OSR1, RBP7, CSP2, WDFY1, SUCLG2, AMPD2, TSC2, IGLL5, RLBP1,
SHBG, GPC3, PRKCA, CLBA1, HNRNPAB, NDFIP1, OBSCN, FEM1C, GATA5, BHLHE40, ATAT1, LONRF3, SPEM3, WASHC2C, LSMEM1, UBE2Q2, KRTAP24-1, MARVELD1, SNF8, SEC23A, CHMP4B, GNG14, TFB2M, CNST, DPEP3,
SEC61A2, RTEL1, YOD1, ESRRA, SKI, SYS1, SSX3, CIMIP1, GAB4, TEDC1, EXOC3L4, GNPDA1, ZBTB7C, OVOL1, FAAP100, COL26A1, AGXT, RCVRN, PRR36, DNMT3L, CD27, CA4, PSG6, PPP1R9B, TBC1D28,
CCM2, TUBB, KLKB1, DOCK3, LAMA4, GOLGA6A, CCRL2, PILRB, PTGS2, RPL28, TRABD2B, PRR20E, B4GALNT2, HSPA5, ALOX12B, CD1E, ZYX, PIKFYVE, DPAGT1, ZNF341, CLTB, BNIP5, MESP2, GJB4, RTL8B,
INPP5J, GPR75-ASB3, GPR75, PRR22, MCPH1, PDGFRB, UGT2B4, LGALS9C, PLEKHM1, DHRS11, CIMIP2B, S100P, CDAN1, RNF7, MOCS1, MTRES1, ODF1, PGAP4, TBX10, PRIM2, PPM1J, MUC16, SIGLEC8, PRAMEF2, HRNR,
KLHDC8A, KRTAP4-6, NLRP2B, STEAP2, ZNRF2, EML6, WDR18, KBTBD3, CCDC24, UBQLNL, PDXK, SPSB3, MMP19, ZNF527, INHBE, AURKAIP1, KDM4E, TSPAN12, KLK15, FBXO4, GPT, ARF1, EIF1AX, PTPMT1, QTGAL,
CYB5R4, SLC25A20, FAM131C, NCKAP1L, R3HDM4, S100A9, SEC14L3, OR1M1, IQCF5, FN3K, NIPSNAP2, SH2D3C, PYGB, ASPDH, JOSD2, BCAM, LRP5, PDZD4, NHLH1, NKG7, FBXO34, CCDC188, C1QTNF5, PATL1, PCDHGA12,
GRIFIN, NSD1, SPHK2, RPL18, TGFBR3, NPIPA2, ADSS2, CRHBP, LHB, ERI3, CCL3, NTRK1, MAP3K15, GHRL, HGFAC, ARMCX5-GPRASP2, MAGED1, ICAM2, SLAMF9, PAX2, ZNF296, SRRM5, WDR24, CHMP6, TCF7L2,
PPP3R1, CD200, MAGEB16, RFX2, NDUFA6, CYP4F22, RAB26, MYZAP, DGAT1, MLLT11, OR7C2, OSBPL10, GRN, ATP5MC3, UTP11, KCTD11, TMEM191B, TEKT4, UGT3A2, SPMIP11, SERPINA3, LEPROT, FUT5, HABP2, TRIM63,
PHLDB1, CDY2A, GOLGA7, CLN3, MYADML2, CDY1, LRFN3, ATP6V0C, MATN2, SH3BGRL, LCA5L, HAS3, USP6, OBP2A, FAM156A, SMOX, NQO2, PLIN2, SMIM33, CLCN6, MTHFR, ZBTB32, CRB2, CAPN11, CTDNEP1,
LTB4R2, NDEL1, DCAF4L1, GTF2F1, KISS1R, NOP2, CD36, SPINT1, TMIGD2, SLC38A8, SELPLG, CITED1, NXN, ZNF70, PSMD2, KCNJ11, LMNB2, CNRIP1, SCAND3, DENND3, NEUROG3, NBPF12, DENND2A, HTATIP2, TMOD4,
CNOT6, SPHK1, SLK, NR0B2, MRPL13, PAM16, CRABP2, MEIS3, GARIN4, SUSD3, MAGEA9B, RELT, CACNG8, CLEC4D, ZNF208, ZNF572, COQ4, TPSB2, MCAT, RFXANK, MAP1S, CLIC4, ASMT, SPATA31C1, NAA15,
SYNE4, PMPCB, CNEP1R1, KRABD4, NUTF2, TAF1, ZNF676, ARPC4-TTLL3, UGGT1, IRGC, DNAJA3, RHOBTB3, TOPAZ1, COX7B2, EMC3, SLC35G3, ASS1, SPMIP7, UNC45B, ENTPD7, SLC7A8, RPP21, SAXO5, MICA, CCL19,
GSTT2B, AKAIN1, SMIM5, EDDM3A, AP3S2, MMP12, RPL10A, MICALL1, FRG2B, FRG2, BBS1, SLC2A3, YIPF6, KRT33B, TRMT1L, TMEM191C, NUP133, NCF1, TRIM10, SMIM7, TRAF3IP2, PLAAT3, EOLA1, ACTG2, TGIF2LX,
PLSCR3, CA5A, CSNK1E, ECSIT, TRIM6-TRIM34, NHERF4, RNASE13, CYRIA, PEMT, EPX, LMNTD2, BGN, TDRD1, ZBTB35, ITPR3, SPAG4, CHRFAM7A, GOLGA6L6, GOLGA6L24, GOLGA6L26, UGT2B17, INSL4, TUBA1C, BRSK1, ITGB2,
IGFN1, MPHOSPH9, FMNL1, ADAP2, TEFM, SEMA4A, FOXC2, COPG1, RER1, WDR70, BGLAP, CHAD, PDCD11, ATP5MK, KAT5, PLEKHF1, GAS2L1, RABEPK, OR11H2, RRAD, DDIT3, SLC61A1, PLA2G2A, SMIM36, SPTBN4,
SOX17, MT1HL1, ZNF575, MMGT1, SIGLEC12, CLIC1, STX16, SLC39A5, KCNJ10, CCL14, ARID3C, CACNA1F, UBAP2L, ARHGAP23, WASHC2A, SMIM22, SEPTIN12, STMN3, PRPF38B, HOXC12, SPDYE11, SPDYE17, SPDYE12, STAG2, F13A1,
SLC5A4, ZMIZ1, ESAM, ZBTB43, GTF2H2, FLNC, ZNF768, SLCO1A2, AGAP4, BPIFA2, AMIGO1, SLC2A6, HOOK2, FAM110A, ZNF69, EIF2AK4, OR4N2, C4BPB, NOL4, DUSP11, TIMM8A, VN1R5, TLCD3B, DLK2, NPAS2,
BMP1, OR7D4, NLRP7, NUDT16L1, TMEM278, SCGB1A1, POU4F3, IQCF1, OR2A2, OSR2, MAGED4B, ARHGEF17, SNX9, ZFYVE19, INTS8, NSDHL, NOTCH4, SNTA1, TNFSF8, KRTAP1-5, SNRPE, SLC45A4, AHRR, PIGL, DEFB4A,
BEAN1, UGT1A7, PLCB4, INPP5D, PDE4C, ZNF655, TRAPPC3, HSD17B8, SLC35D4, PRAMEF1, YPEL4, B3GALT4, CD200R1, LGALS12, SAXO6, NRP1, EIF3I, RFPL1, PODXL, SLC30A5, GAL3ST3, TMEM214, ZC3H12A, TICAM1, AGBL1,
ITGB5, USP32, NOL12, MYO7B, RPP14, HTD2, SBK1, ATP1A4, TMEM132A, SRSF2, ADCK5, DOLK, ABLIM3, UGT1A4, GOT2, IL17C, ARHGEF19, WDR83OS, SLC7A9, PDP2, RETREG1, ITGB3, TMEM239, PRKAB2, ATP5MC1,
TKTL2, FITM1, ATF5, HEATR6, NUDT10, FAM181A, RAB3GAP2, VASP, PXDN, DNMT3B, EBAG9, IFIT3, TSNAX-DT, TNFRSF10C, GRAMD4, ADGRG3, ZBED2, TMEM220, TRNT1, IL5RA, SPATA7, AGBL2, HIGD1B, TDRD12, LCE6A,
TEX13D, TBCE, GDPD3, RAD9B, FRAT1, NLE1, TRIP11, FAM227A, XAGE5, KRTDAP, PLEKHM2, SYT8, CADM4, TEPSIN, GIMAP8, PKMYT1, FBXO40, MYBPH, LINC02854, YEATS2, CCDC144A, LCN15, SLC7A6, SIGLEC10, HLA-DOA,
NBPF10, GTF2IRD1, REEP5, MRPL40, RAB7B, TBCEL, TMEM145, TOP3A, SMYD5, QPRT, TMEM134, ST3GAL6, PDE6G, RBMS2, TAMM41, STX5, REG3A, ATP1B4, OR1L8, KIAA2012, R3HDM2, CFAP53, TNS2, ADCK2, DENND4B,
TPD52L2, REP15, RNASEL, GABPB2, CDC42SE1, IL10RA, TIGD3, PRAMEF8, LDLR, TXNRD2, TSPOAP1, LTBP1, PIK3C2A, NUCB2, PAFAH1B1, ENTREP3, REXO2, MICAL1, PTGS1, PPM1N, NLRC5, UGT2A3, MLXIPL, SH3BP5, ZNF616,
TTBK2, TGIF2LY, CA9, VTN, FLT3LG, OR1I1, SSR1, ZNF765, WBP1, FSTL3, WARS2, SLC38A1, SLC16A12, FCN3, UBE2J1, PRR20G, TRIM2, ALOXE3, ACVR2B, MIA3, ATP6V0A1, SEBOX, PCDHGC4, TJP3, GOLGA6L10,
CGB1, CTDSP1, OR2S2, HMGCLL1, RNF20, GUCY2D, DPYSL2, PNMA2, SERPINA2, RFLNA, LY6G6C, ASPSCR1, ODF2L, DLST, MEPCE, SLPI, CCL5, ZNF160, SEMA3B, ASNS, P2RY8, PFKFB3, HNRNPM, FAM162B, KCNV1,
P2RY2, RAPGEF2, ZNF382, CLTA, AEBP2, CYP2F1, BIRC7, NOLC1, WFDC2, NAALADL1, LMF2, PAQR6, OR4F17, MT1H, TSKU, CSE1L, ACTC1, CA7, ODF2, FAM135A, ADORA2A, KIF19, MAGEB2, USP38, OR13C8,
GPATCH2L, SH2D2A, SLC36A2, CLDN19, RFX4, CFAP44, AURKB, ERCC2, PCMTD2, MSH4, SETD1A, DNALI1, TNFSF9, CEP70, ZNF620, ZNF619, REM1, KRT82, NLRP5, PRDM11, TACR2, VGLL4, ADAT2, PEX3, HTR3E,
IQGAP2, CKMT2, SHKBP1, TMC8, HOXD12, ATP5ME, WBP2NL, UPK3BL1, RPS21-DT, ENKD1, ARAP2, LILRB2, ZNF101, NOTCH2NLB, ICMT, AREG, TRIM32, SLC6A20, OAZ2, AZIN2, DHH, ANO1, KRTAP12-2, CMKLR1, DNASE1L1,
GPN3, GPR137, CRYGA, EIF1, SGCA, WT1, CYP4Z1, ABCC6, ILDR2, MAEL, SERTAD2, PRSS2, FAM50B, SLC27A2, NME7, BLZF1, MRPL44, ZYG11B, FCGR3B, UTP15, ANKRA2, TMPRSS2, CMTM1, HINT3, STXBP1,
NIBAN2, KCNJ12, PIGW, POLI, RGS22, SIRT4, AP5B1, TRAFD1, PIGF, NAT16, ATP5PF, TUBB3, TMEM50A, RSRP1, TMEM98, SFTA2, IFIH1, GCA, ATP1A3, FOXD4, RD3L, ZNF443, GIMAP5, NFKBIZ, H2AB2,
MIOX, TCAP, ANKK1, CFAP73, PRPH2, TMEM94, LAG3, TRIM25, CCL3L3, CEACAM21, TNNI2, ZCCHC24, PRDM15, EDNRB, FKBP1A, ETV4, ADCYAP1R1, ATF3, CD177, C1QTNF8, ARL6IP4, H2AC11, TARS2, SLC23A3, SACK1C,
CDH17, TPD52L3, MOCOS, PRKCG, ERC2, NECAP2, ENTPD2, VDAC2, SMIM8, PPP1R35, LOXL1, SLC38A6, TRMT5, KRTAP10-6, GAPDHS, RIPPLY1, TNNI3, TMED8, ZNF529, MS4A15, FAM174C, CRYGB, DGKH, ID1, SLC6A11,
CALM2, SLC16A3, CYB5R5, RSAD2, OR6K3, VEGFA, MACF1, PTAFR, EIF3D, ACSF2, CLEC18C, OR2G2, LRRC74B, LRP1B, TFPI2, KRTAP12-1, OASL, WNT5B, EPHX3, LRCH1, MED13, CXCL3, TSPAN17, CCT3, A1BG,
MSMP, CDO1, KLHL35, ABHD1, PLA1A, NOTUM, SCART1, GOLT1A, ARHGEF16, KRT79, PON3, FCN1, ZNF185, SUN2, DNAL4, SPMIP1, SYNGR1, TEX13A, DNAJC1, SLC38A3, SLC39A4, KCNJ18, RSPH6A, FGF13, IL21R,
P2RX5, GK5, ALG10B, GNAT2, HNF1B, PEX5, AP5S1, PRDX1, ZNF100, MS4A6E, ZNF492, SPDEF, MRPS17, CRCP, HLA-A, LAP3, ACOXL, TSTD1, ZNF713, MFAP5, MSH6, ITFG2, ECH1, SLC6A1, ECM1,
MSANTD5, NT5DC1, SRP68, ZACN, CPLX2, ZNF843, OR1D2, IFI27L2, LIMK1, NYX, TTC24, SEPTIN8, PGAP3, OAS1, NAF1, TGM4, GRPEL2, HMGB3, RPP38, VAX2, KRTAP5-11, IL13RA2, NECTIN4, VEZF1, ATP6V0A2,
DRD5, CCDC187, KIR2DL4, COQ8A, RNF207, RPF2, SLC51B, GDNF, TDG, UQCC6, CCNO, MLPH, THNSL2, ZNF221, TRUB2, AFF4, DPY19L3, FXN, SLC35G6, ALOX15B, TMEM270, TSHR, ZNF724, SERHL2, MAST2,
KLC3, GOLGA8G, TADA3, ATP6V1G2, COMMD9, PRRT1B, MDFI, SF3B2, CABP4, SMARCB1, MIIP, SERPINB2, NMRK2, DIO3, CYP2E1, FBXW9, ITIH3, KLHL12, HRAS, TMEM62, AJM1, HMG20B, ARHGAP11B, ARHGAP11A-SCG5, GLYCTK,
PIGC, STAU1, SPNS1, INHBC, TFR2, CFAP68, SPINT2, VAMP2, CRAT, DSPP, RSAD1, SLC4A2, KRTAP10-11, TUSC3, MT1A, S100PBP, ZNF581, ZNF580, CCDC200, LDLRAD4, SASH3, EFCAB9, CALR3, AZIN1, CLDN34,
CDX1, IL23A, EGFR, IGFL1, KIAA1755, SAA4, TMC1, ARSD, ZNF335, DCAF7, PTCRA, SRMS, EXTL3, SP2, CEACAM16, LCNL1, SH3GLB2, BET1, GUK1, DNAI2, CTSC, ACSM5, P2RX3, CENPE, CITED2,
CAMKK1, LENG8, UGT2A2, CCDC87, ADAD1, SCCPDH, SCARF1, NMRAL1, RPL26L1, NALF2, E4F1, TMEM35A, RABL3, PNOC, PTGFR, LGALS3, NOP16, RNF222, ARHGAP8, IKBKG, UFC1, COL7A1, CD74, ADAMTS15, KRTAP5-10,
ZBTB3, PLEKHG7, GLTP, TMPRSS3, PPARGC1B, SCIMP, MPP3, SPDYE16, PVALB, RAB32, NDUFB7, GPHN, DDX10, POU6F1, TCF7, TICRR, ENG, LPAR2, IP6K2, EPS8L3, CDIN1, ANOS1, OIT3, LXN, MANF,
VCL, MIB2, ZP4, CMC4, ADAMTS14, H2AL3, KLF18, ODAD3, STRIP1, FSCN1, OR2H1, OR11A1, SLC2A5, SPATA1, SEC24D, RFTN1, TPSD1, RASSF3, ENSA, CT45A1, PF4, FOXH1, PPP1R16A, NAGLU, KRT72,
PROSER2, PGCKA1, FAM240A, TEX14, IGBP1C, HECA, TEX26, PEX11G, HSFX1, UST, SORT1, DNASE1L3, SLC23A1, TRAPPC12, LURAP1, EFEMP2, TP53I3, MFSD6L, CRYBA2, SIGLEC16, SEC61G, MTMR9, SHISA5, KIF26B, ABHD14A-ACY1,
CT47C1, CHCT1, NANOS2, ALDH7A1, TIMM17A, MYOZ3, RETREG3, KHDC1L, LRRC51, GNAI3, AMN, ASB12, LIAT1, DNAH2, HOMER2, SAXO1, RRAGA, TRAPPC14, MYBL2, KSR1, ANKRD35, FAM236B, RERE, HSPA12B, MYADM,
ACER1, IFNL1, ZNF707, HOMER3, TINF2, CSTF3, RBL2, DYM, ZNF518A, KLK2, PGLYRP3, GRIA2, ATG5, STYXL2, TET3, SPAG7, NDUFB6, TNFRSF6B, CADPS2, GLIPR1L2, BCL2L1, CD6, DNAJC17, INPP5B, ZNF57,
STAMBPL1, UBE2D1, CARD11, RBMS3, LHFPL2, NAPEPLD, PRR5L, TRPT1, STIM1, NOA1, POLR2B, NPHP1, WDFY2, CCSER2, CARNS1, LNP1, YJEFN3, CYFIP1, SIL1, DCTD, LRRC7, LRMDA, IFT70A, TNNT3, HMCN2,
SLC30A9, LDHD, SEMA4F, CBX2, NOP58, SCN10A, FBXO5, IRAG1, XAGE2, PRKDC, MCM4, CDK5, PAIP1, SOCS4, HLA-DRB3, DNAAF2, TRIM52, TARM1, TSR2, GPD2, PLBD2, CDH15, PAIP2, DBNDD2, GALT,
ATP6AP2, SUZ12, ZDHHC12, CENPL, OGFOD2, NFXL1, CREG2, LRRTM4, TUT7, RAB3GAP1, GLYATL2, SCOC, ITIH1, OR2C1, MT1F, FBXO47, SPEM1, FIGNL1, SLC12A9, STX17, OR52B2, LRCH3, NOL9, MAVS, TARP,
ASXL2, TRIM27, GEMIN8, TWNK, NEUROD1, IRX4, ELMOD3, RETSAT, DRC1, CNPY1, SLC5A8, TUBB4A, KIF2A, AVEN, POLR1D, GPC2, STAG3, TMEM198, BTN3A1, L3MBTL2, CERCAM, PIWIL3, IMPDH1, THAP11, SIGLEC15,
COX6A1, TTBK1, VIPR1, ATG16L1, OR52E8, RPS10, RPS10-NUDT3, TCHP, DRAM2, TM4SF18, APLN, NMNAT3, STEAP1, KPNA6, PMM1, RIMS3, DDX49, WFDC13, TSPAN16, AHSG, GOLGA6L1, FAT4, ERVV-2, RNASEH2A, DCLRE1C,
TSPO, RNASEH1, KRTAP5-7, IFITM2, SWI5, ADRA2A, AASDH, MAP3K7, PCYOX1, FANCG, GNB2, POLH, XPO5, DENND1C, RASL10A, KCTD18, CYP2C19, ERICH5, IZUMO2, TRIM35, DEFB103A, TAF5, PLA2G4E, PIMREG, PPIL3,
FZD9, PKP4, FAM234A, MAJIN, ZNF280D, VPS29, MRPL12, TTLL9, DUSP15, NPPC, ZNF254, BRD2, AQP12B, TRIM56, LHFPL7, OR51S1, GORAB, KIAA1328, ASB16, KLHL30, MBNL2, ADCK1, TRIM58, CPXCR1, BRS3,
TAC3, CIBAR1, PHYHIP, EFNB1, RHEBL1, DYNC1I2, POLR3GL, PARP9, PRPS1L1, RAB5IF, TOMM40, NUDT17, SMC1A, PI4K2A, BOLL, OR2M5, HSD11B2, FABP6, AEBP1, OR52N2, ATP5PD, SLC2A12, ANO2, LRRTM3, SLC10A1,
PYDC1, DCAF15, HCFC1R1, OR7G2, ACOT6, RALGAPA2, ZNF324B, AXL, SPATA17, BECN1, KRTAP19-8, FOXS1, NUP188, SH2B2, BOK, CEBPZOS, LRRN3, TNFRSF1B, PI16, NUBP2, KIAA1671, HSPA1B, ALPK3, MAP1LC3A, ZIM3,
FAM90A23, FAM90A7, FAM90A12, FAM90A11, FAM90A24, FAM90A22, THY1, PCDH12, IGF1, RABEP1, IGFBP2, OLIG2, ACTR6, SLC14A1, DNASE2, NT5DC2, IPO5, E2F3, TMEM74B, OR5M11, PTPN23, SLC22A14, CPNE3, ALDH6A1, LIN52,
FBXL20, SMIM21, ZBED8L, DISP1, CEP63, REG4, RRAS2, SLC35E3, SLC39A1, NXNL2, TOMM20, NSMCE2, WASHC5, PTPRU, HCRTR1, SYCE3, KRTAP9-7, PLCB3, KCNA1, CPA5, SGCD, COX17, ANKDD1A, GTF3C5, YBX1,
HOXB7, UBASH3A, PGBD1, LRRC2, CHRNA9, DNAJC5B, CDCA4, OTUD6A, RAB3IL1, APOA4, ZFP1, C1QBP, OR52K1, SLC51A, ZDHHC19, ZNF311, PLK5, SLC25A23, GLMP, NTN5, OPLAH, ZNF638, MLEC, HTRA4, ST3GAL3,
WDR44, SMIM40, SPSB1, KCNN1, MYH7, KRT17, DCAF12, NUDT8, GPR25, SPMIP4, SOWAHC, SEPTIN10, RPTOR, PRKG2, ADGRV1, LZTS2, UBASH3B, ATP7B, RHOD, SRRD, HPS4, CETN2, AAK1, WDHD1, PTRH2,
LACRT, TCEAL9, PHGR1, NLRP13, ITGB7, SFTPA2, ADNP2, ACTR3B, KRTAP29-1, MIX23, SLC34A1, JMY, DMGDH, HSPB6, TAF2, MAL2, PPP1R42, VPREB3, GTF3C1, KATNIP, FAM86B2, FAM86B1, SLC39A3, DEFB107B, NOBOX,
DNM1L, EMX2, RNF11, LCMT2, SPAG11B, PNPLA6, EIF5B, OTUD1, TMEM106A, ZNF180, GK2, ELF3, OR2T11, CFLAR, ADAMTSL4, FAM186B, HSPB7, PYY, NAGS, ABHD13, PNPLA5, TEKTIP1, TEX264, SVIL, CDC42EP1,
IL6R, PRICKLE3, TOGARAM1, ITGA6, TBC1D2B, SH2D7, NPC1L1, EME2, RABIF, PIAS3, ANKRD42-DT, APOC1, HEMK1, HSD3B7, STARD6, AMY2A, MYCBPAP, SPMIP5, HSPA1A, HSPA1L, BPIFA1, COMT, OR1S1, SLC3A2, RIMBP2,
MBD6, LCK, NR1I3, NAA10, ARHGAP4, UBP1, PRR5-ARHGAP8, GSTA3, SV2C, ZNF226, SCN1A, SCNN1G, IL25, ERVFRD-1, ZSWIM6, PYROXD2, HOPX, EFHD1, FREY1, UPP1, PDLIM2, NDUFAF8, OSBPL11, RAB4A-AS1, POLRMT,
AKR7L, LRRC69, MRPL41, EFCAB6, NCCRP1, IL32, SPATA31H1, DDX4, GRAMD1C, IQSEC2, DIAPH1, FYB2, CCDC88B, ARSG, DRC2, RGL3, DMAC2, CLDN4, ANK1, SND1, PRR27, CLK3, NRAS, TMEM276-ZFTRAF1, TEX13B,
VIPR2, UQCRC1, CD44, RHPN2, CXCR3, OR10D3, CDK2, OR5F1, LY9, KRTAP19-3, NABP1, CACNA1D, SHF, HIPK4, TMEM72, PMEPA1, ETFB, VMA21, MBOAT2, BZW2, PHF8, ATG3, SYNPO, SLC25A34, SLC44A5,
LCE3A, UBC, UBAC1, CAPZB, HOXB1, PRM2, CEP89, PTPRCAP, RNF115, LSR, ARHGAP6, KRTAP4-8, NEMF, WDR90, AKR7A3, WDR12, NBEAL1, NIPAL4, G6PC1, TCP10L, SYT9, HKDC1, FAF2, RBM15B, PRTFDC1,
SVEP1, S100A10, BPIFB2, EZHIP, DEFB106A, ARRB1, LEUTX, KIAA0232, HLF, LSMEM2, CRNN, RESP18, FOXJ1, PSTK, USP37, PRMT5, NBEAL2, RNF151, DHX34, DDX39A, PCDHA6, MAGEC1, BACE2, ROM1, AOAH,
NEK2, KIF1C-AS1, CCNB1IP1, SIGLEC14, SIGLEC5, ACVRL1, UPB1, CDK8, PSD2, PPP3R2, ANXA2, REEP4, HES6, ERVK3-1, ZNF165, KLHL29, CCDC116, DNM2, POLR2L, C1QTNF1, ABCC3, USP15, FURIN, SCYGR5, APOO,
SORD, ASGR2, SCN1B, LEMD3, MAK16, USP35, MT1G, ZNF501, IFT56, PPP1R12A, ATP6V0E1, GPR179, ZNF669, SLC46A3, MEOX1, TDRKH, CPXM2, ACSL6, SLCO2B1, ABHD17A, CNIH3, CR2, KLK1, NEUROG1, LRCH4,
CD300LF, ITCH, ACSM4, AP1S1, EID2B, MRNIP, PHF24, MRPS18A, PRICKLE4, TIGD7, INS, MTHFD2, TEKTL1, RAB18, CTAG1A, ZNF138, SHLD1, MBD4, RGL4, LRRC55, STX19, TTYH3, NPVF, LZTS1, PTGDS,
IRF4, OR4D6, PATE2, BCL11B, CNIH4, DRD4, SMG7, CD72, RDH16, WRNIP1, GGTLC1, CTNNBIP1, RNF103-CHMP3, OR6M1, GABRG1, SHISAL1, AMPD3, F8, TECR, KLHL34, SYT17, KRTAP26-1, DNAJC6, DDIT4, OR52R1,
ENO4, L3MBTL3, FMNL3, SCN5A, FYN, KLHDC10, TPR, ZCWPW2, ARF6, DGCR6L, ABCG5, HACD4, FKBP2, SLC35G1, LCE3C, FOXD4L1, LIN28A, RPL19, JAKMIP3, VWC2, SNX19, LCN9, MAB21L4, STARD8, JCHAIN,
GGPS1, CHMP2A, BRINP1, DNAAF4, SCD, GRK2, IL13RA1, PLPP2, B3GNT3, KALRN, KRABD1, RAPGEFL1, ZCCHC7, KIF3C, AK1, RGS8, SCGN, SMPD1, IQCE, PRKD2, RABL2B, FMOD, PRSS56, PAOX, YIPF2,
TIMM29, MON2, ACP5, MSRB3, HEBP1, GARS1, SLC22A15, MYO7A, YDJC, IL17RB, CISH, MAPKAPK3, PRSS16, FOSB, CCNC, TGFB1I1, PHPT1, C2CD5, SRARP, MORN3, TCF23, ZNF44, OR52N4, CFAP418, CATSPER1,
DMRTC2, YWHAZ, RPS19BP1, P2RX7, TIGD4, IMPDH2, FBXL6, SHCBP1, RTN3, BHLHA15, CHIC2, ALDOC, OR10G6, CIMAP1C, BRME1, DYNLT5, HDAC6, DDX18, SCN4A, GRIN3A, HSD17B3, EGFL6, SACK1G, RIMKLB, CAPN8,
CAMLG, TPPP2, FBXO39, UPK1A, PRAMEF10, UGT1A5, MDFIC, MAN1B1, PCDHB14, RHPN1, NLRP11, SAXO4, CD7, PPEF1, FPR2, FKBP10, P3H4, MGAT5B, RIMBP3C, RIMBP3, PPAN-P2RY11, ADGRA1, ZNF774, SLC26A9, LDLRAD1,
IPO4, PPP2R2D, CRTC1, ELAC1, RGS16, NKX6-2, HOGA1, CLCN1, AQP2, SYMPK, PLA2G10, TRIM3, ALKBH3, PDCD1, TMT1B, TUBA8, IL1RN, CCDC149, PRICKLE1, ESYT3, CMTR1, CORO1B, FZD5, STK36, RNF25,
ADGRA2, CACHD1, THOC5, CXCL2, CTBP2, PCDHAC2, EXOSC4, ADARB1, PRDX3, KANSL3, FER1L5, HTR1E, AGPAT4, UBL4A, PRKAG3, SIGLEC9, SEMA3F, TATDN1, CPM, INTS5, SERTAD1, CXCR4, MTX2, ANKRD33B, CLIC3,
CDHR2, MEIOB, ESF1, GDE1, XCR1, SPANXN4, LDHA, PCDHGB2, TBCCD1, EVPLL, HAMP, MRLN, UNC50, COA5, GAL3ST1, OGN, CCDC73, ZNF426, ARHGAP36, SUPT7L, FLOT1, CLTCL1, MTSS1, PLCL2, CRYAB,
AGBL5, N4BP1, SLC9C1, HERC6, ALDH3A1, PHAX, DUSP14, MZB1, CACNB3, CCL24, TNK1, TRIM62, ABHD15, TIMM10B, ARFIP2, SLC25A48, PGAP1, SYNJ2, RAET1E, RIMS4, AKAP14, UNC119B, ZAR1L, CD58, MTFR1L,
ZNF618, ADPRM, VWA2, LENEP, NT5C1A, GPR171, RPTN, CATSPER4, UCK2, TMCO1, RASIP1, LINS1, SYT16, TP53RK, HORMAD2, TTLL10, CFB, RFLNB, AHNAK2, ICAM4, SDSL, PTGR2, DOK5, OR5I1, DYRK2,
PLCE1, ZNF444, SLC25A13, SYDE2, EHHADH, GNL1, PRR3, POMGNT2, CUEDC2, PLSCR2, DSG2, ARHGEF12, KRTAP6-1, TRIM29, PRM3, NOL3, SLC2A2, HLX, PCDHB1, DAAM1, PSMB10, NKX2-1, AMT, BBX, ZDHHC3,
SIRT1, ATG4D, NBPF19, NID1, VARS2, SLC25A33, EHBP1, H2AB1, TBK1, ACSM6, GALNT8, ARID4A, COLEC12, ARSF, STIMATE, STIMATE-MUSTN1, APRT, CEACAM8, TIGD1, EIF4E2, EFNA4, EFNA4-EFNA3, BMP10, EPCAM, LMBR1,
OBP2B, ESRP2, VPS45, NUMA1, RNF138, FLRT2, CHMP1A, SPATA33, CNTNAP1, KIAA1549L, KRT39, ALKAL1, ATXN7L3, PNMA8C, KCNQ4, PPP2R5A, ACR, AICDA, GSKIP, ATG2B, ZBTB8A, OR6B2, SP6, CMYA5, ATAD5,
FAM222A, PLXNA2, CFL2, HS3ST5, PXK, CCDC175, NIBAN3, REST, GDF7, TMEM92, DDX53, ITGB8, ZC3H3, CCT8L2, ETV7, PSMG1, GJA4, TCEA3, TIMP1, PIGN, RELCH, MTNR1B, UBALD2, USF1, PRAMEF11,
PRAMEF6, PRAMEF4, APLNR, LIM2, SAMD15, MYO3B, CARMIL3, FXR2, LCE1B, AP3M2, YPEL5, MTFR1, SPATA31A3, SMIM23, UPF3A, RHOV, KNDC1, PROC, MSL3, RBAK-RBAKDN, IGIP, SNAPC5, VAMP5, TANK, FAM219A,
AZGP1, SBNO2, TCEAL6, ARPP21, TNFRSF12A, MX1, SPATS2, TMEM9, DST, BEND6, CALML6, SUV39H1, ZNF691, PRSS53, MMACHC, PRMT8, CLEC18A, ZNF565, CCDC8, INSRR, TXNL1, BHLHA9, CTU1, CELF3, CHRD,
KRTAP20-4, F2R, HNRNPCL4, ASDURF, CAPN13, GIMAP4, SERPINB5, IGLL1, IL1RAP, CNPPD1, RALB, KRTAP10-2, QRFPR, STK25, HOXD13, FTSJ3, OR10H1, GMPS, PRXL2C, MATN1, TTC22, NRBF2, MYL12A, CLEC2L, CHAMP1,
UBN2, FMNL1-AS1, OPN1MW3, ACACA, TADA2A, SSTR1, DGAT2L6, S100A1, RBMY1D, NEK8, CCDC141, MGAT5, HSD17B4, WDR25, TWF2, PCBD2, STK11, CLCF1, SULT2B1, TAS2R3, FHDC1, RNF44, ODAPH, NEK11, DOK7,
KLHL6, SLC26A11, RPS7, NDUFAB1, UBQLN1, TDRP, NRSN2, MAB21L3, TGM2, RNFT2, SPRING1, AMIGO2, MTMR10, CLEC1B, MFSD2A, MPG, ACOX1, TEN1, DEF6, PCDHGA5, PLD4, SGSH, PKIA, SNRPD2, HEATR4

Gene set: NR1D1
nuclear receptor subfamily 1, group D, member 1. This gene encodes a transcription factor that is a member of the nuclear receptor subfamily 1. The encoded protein is a ligand-sensitive transcription factor that negatively regulates the expression of core clock proteins. In particular this protein represses the circadian clock transcription factor aryl hydrocarbon receptor nuclear translocator-like protein 1 (ARNTL). This protein may also be involved in regulating genes that function in metabolic, inflammatory and cardiovascular processes. [provided by RefSeq, Jan 2013] (NCBI Entrez Gene Database, 9572)
Link: https://ncbi.nlm.nih.gov/gene/9572
